Organism: Candida parapsilosis CDC317
Source: Gene Ontology annotations
Aspect: cellular component
Evidence codes: IEA electronic annotation

Genes annotated directly: located in, IEA (9):
CAS1, NUP85, HHT2, BRN1, CPAR2_206970, HHT21, CPAR2_202400, CPAR2_205740, LAS1

Further genes annotated to more specific terms (19):
APC1, CPAR2_109360, CPAR2_500790, CPAR2_600670, CPAR2_803900, CPAR2_805690, ESA1, ESC4, HDA1, HST2, HST3, HTA2, MCD1, PDS5, PIF1, PST3, RRP6, SIN3, SPT6

GO term: heterochromatin
A compact and highly condensed form of chromatin that is refractory to transcription.
Identifier: GO:0000792
Synonyms: transcriptionally inactive chromatin; transcriptionally silent chromatin
Parent terms: is a chromatin
Child terms with annotated genes: pericentric heterochromatin (18); mating-type region heterochromatin (10); rDNA heterochromatin (10); heterochromatin island (3)
